# elongation factor-2 kinase activity

Organism: Rattus norvegicus
Source: Gene Ontology annotations
Aspect: molecular function
Evidence codes: EXP inferred from experiment; IBA biological aspect of ancestor; IEA electronic annotation; IMP mutant phenotype; ISO sequence orthology

Catalysis of the reaction: ATP + [elongation factor 2] = ADP + [elongation factor 2] phosphate.

Genes annotated directly (1):
- Eef2k (eukaryotic elongation factor-2 kinase): enables, IMP PMID:8663182; EXP PMID:9144159; IEA; IBA; 1 more

Identifier: GO:0004686
Synonyms: eEF-2 kinase activity
Parent terms: is a calcium/calmodulin-dependent protein kinase activity
